Set: ywhab
Organism: Homo sapiens
Source: Harmonizome dataset GeneRIF Biological Term Annotations
Set type: biological term
Association: gene-biological term associations from literature-supported statements describing functions of genes
Measurement: association by literature curation
tyrosine 3-monooxygenase/tryptophan 5-monooxygenase activation protein, beta. This gene encodes a protein belonging to the 14-3-3 family of proteins, members of which mediate signal transduction by binding to phosphoserine-containing proteins. This highly conserved protein family is found in both plants and mammals. The encoded protein has been shown to interact with RAF1 and CDC25 phosphatases, suggesting that it may play a role in linking mitogenic signaling and the cell cycle machinery. Two transcript variants, which encode the same protein, have been identified for this gene. [provided by RefSeq, Jul 2008] (NCBI Entrez Gene Database, 7529)

Genes (17):
- BAD (BCL2 associated agonist of cell death)
- MDM2 (MDM2 proto-oncogene)
- SDC4 (syndecan 4)
- APAF1 (apoptotic peptidase activating factor 1)
- MCL1 (MCL1 apoptosis regulator, BCL2 family member)
- ENDOG (endonuclease G)
- BCL2L1 (BCL2 like 1)
- PARP1 (poly(ADP-ribose) polymerase 1)
- CCND1 (cyclin D1)
- MYC (MYC proto-oncogene, bHLH transcription factor)
- MYBL2 (MYB proto-oncogene like 2)
- BCL2 (BCL2 apoptosis regulator)
- YWHAB (tyrosine 3-monooxygenase/tryptophan 5-monooxygenase activation protein beta)
- YWHAQ (tyrosine 3-monooxygenase/tryptophan 5-monooxygenase activation protein theta)
- FGFR3 (fibroblast growth factor receptor 3)
- BID (BH3 interacting domain death agonist)
- XIAP (X-linked inhibitor of apoptosis)
